# protein kinase C binding (GO:0005080)

Organism: Mus musculus
Source: miEAA, GO Annotations indirect mature

microRNAs (138):
- mmu-miR-203-3p
- mmu-miR-3085-3p
- mmu-miR-342-5p
- mmu-miR-466e-5p
- mmu-miR-876-5p
- mmu-miR-297a-5p
- mmu-miR-338-5p
- mmu-miR-34b-5p
- mmu-miR-1907
- mmu-miR-709
- mmu-miR-101a-3p
- mmu-miR-10b-5p
- mmu-miR-5098
- mmu-miR-449c-5p
- mmu-miR-182-5p
- mmu-miR-106a-5p
- mmu-miR-1198-5p
- mmu-miR-17-5p
- mmu-miR-3064-5p
- mmu-miR-706
- mmu-miR-692
- mmu-miR-705
- mmu-miR-674-5p
- mmu-miR-465a-5p
- mmu-miR-339-5p
- mmu-miR-5129-5p
- mmu-miR-466a-5p
- mmu-miR-3473d
- mmu-miR-301b-3p
- mmu-miR-466i-3p
- mmu-miR-129-2-3p
- mmu-miR-297c-5p
- mmu-miR-24-3p
- mmu-miR-3473c
- mmu-miR-495-3p
- mmu-miR-129-1-3p
- mmu-miR-7a-1-3p
- mmu-miR-7a-2-3p
- mmu-miR-672-3p
- mmu-miR-343
- mmu-miR-669f-3p
- mmu-miR-465c-5p
- mmu-miR-292a-5p
- mmu-miR-1894-5p
- mmu-miR-15a-5p
- mmu-miR-449b
- mmu-miR-199a-3p
- mmu-miR-29c-3p
- mmu-miR-145a-5p
- mmu-miR-1906
- mmu-miR-150-5p
- mmu-miR-7a-5p
- mmu-miR-466f-3p
- mmu-miR-136-5p
- mmu-miR-5125
- mmu-miR-425-5p
- mmu-miR-466l-5p
- mmu-miR-1187
- mmu-miR-1190
- mmu-miR-743a-3p
- mmu-miR-329-3p
- mmu-miR-1264-3p
- mmu-let-7b-5p
- mmu-miR-1192
- mmu-miR-2861
- mmu-miR-877-5p
- mmu-miR-290a-5p
- mmu-miR-466k
- mmu-miR-207
- mmu-miR-185-5p
- mmu-miR-466d-5p
- mmu-miR-451a
- mmu-miR-148a-3p
- mmu-miR-882
- mmu-miR-9-5p
- mmu-miR-195a-5p
- mmu-miR-6393
- mmu-miR-497a-5p
- mmu-miR-1896
- mmu-miR-133a-3p
- mmu-miR-2136
- mmu-miR-297b-5p
- mmu-miR-1968-5p
- mmu-miR-743b-3p
- mmu-miR-124-3p
- mmu-miR-30e-5p
- mmu-miR-20a-5p
- mmu-miR-1960
- mmu-miR-582-5p
- mmu-miR-16-5p
- mmu-miR-129-5p
- mmu-miR-223-3p
- mmu-miR-466i-5p
- mmu-miR-465b-5p
- mmu-miR-214-3p
- mmu-miR-7b-5p
- mmu-miR-466m-3p
- mmu-miR-34c-5p
- mmu-miR-362-3p
- mmu-miR-34a-5p
- mmu-miR-761
- mmu-miR-466q
- mmu-miR-342-3p
- mmu-miR-883b-5p
- mmu-miR-677-5p
- mmu-miR-883a-5p
- mmu-miR-10a-5p
- mmu-miR-3082-5p
- mmu-miR-15b-5p
- mmu-miR-511-3p
- mmu-miR-375-3p
- mmu-miR-466o-3p
- mmu-miR-322-5p
- mmu-miR-19b-3p
- mmu-miR-3572-3p
- mmu-miR-669c-3p
- mmu-miR-155-5p
- mmu-miR-758-3p
- mmu-miR-126a-3p
- mmu-miR-377-3p
- mmu-miR-340-5p
- mmu-miR-702-3p
- mmu-miR-466p-5p
- mmu-miR-17-3p
- mmu-miR-152-3p
- mmu-miR-139-5p
- mmu-miR-29b-1-5p
- mmu-miR-449a-5p
- mmu-miR-467f
- mmu-miR-29b-3p
- mmu-miR-433-3p
- mmu-miR-93-5p
- mmu-miR-148b-3p
- mmu-miR-149-5p
- mmu-miR-324-3p
- mmu-miR-362-5p
- mmu-miR-181a-5p
- mmu-miR-3473a
